uroporphyrinogen-III synthase activity
Candidozyma auris, Gene Ontology annotations

Catalysis of the reaction: hydroxymethylbilane = H2O + uroporphyrinogen III.

Identifier: GO:0004852
Parent terms: is a hydro-lyase activity
Aspect: molecular function
Evidence codes: IEA electronic annotation

Genes annotated directly (1):
- CJI97_004024: enables, IEA
